CrebA (Cyclic-AMP response element binding protein A) (part 1 of 2)
Drosophila melanogaster, GTRD 18.06

Method: at least one ChIP-seq meta-cluster of the factor in the promoter, -1000 to +100 bp from the transcription start site

Bound genes (3746):
14-3-3epsilon, 14-3-3zeta, 2mit, 5-HT1A, 5-HT2A, 5-HT7, a, aay, ab, Abca3, Abcd3, abd-A, Abd-B, Abl, Abp1, Ac13E, Ac76E, Acadvl, Acbp1, Acbp2, ACC, AcCoAS, Ace, Acn, Acox3,
Acsl, Act5C, Adh, Adhr, AdipoR, Adk2, Adk3, Adss, Afti, AGBE, ago, AGO1, AGO2, Agpat1, Agpat2, Agpat3, Agps, Ahcy, AhcyL1, AhcyL2, Ak1, Ak3, akirin, Akr1B, al,
alc, Ald1, Aldh, Aldh7A1, Alg2, Alh, Alk, Alp1, Alp12, alph, alpha-Est1, alpha-Est10, alpha-Est5, alpha-Est8, alpha-Man-Ia, alpha-Man-IIb, alphaTub84B, alt, AMPdeam, AMPKalpha, amrt, Amun, ana3, Ance, Ance-5,
anchor, Ank2, Ankle2, anox, Anp, Ant2, AnxB10, AnxB11, AnxB9, aop, aos, AOX1, ap, AP-1gamma, AP-2alpha, Apc, aPKC, Aplip1, app, Aprt, apt, ara, aralar1, Arc1, Arc2,
Arf1, Arf6, Argk1, ArgRS-m, ari-1, Arl1, arm, Arms, arr, Art2, aru, Asciz, ash2, AsnS, ASPP, aspr, AspRS, asRNA:bsAS, asRNA:CR42547, asRNA:CR43243, asRNA:CR43257, asRNA:CR43425, asRNA:CR43426, asRNA:CR43466, asRNA:CR43481,
asRNA:CR43629, asRNA:CR43723, asRNA:CR43809, asRNA:CR43833, asRNA:CR43875, asRNA:CR43889, asRNA:CR43933, asRNA:CR43936, asRNA:CR43957, asRNA:CR44018, asRNA:CR44019, asRNA:CR44093, asRNA:CR44124, asRNA:CR44169, asRNA:CR44293, asRNA:CR44304, asRNA:CR44340, asRNA:CR44367, asRNA:CR44375, asRNA:CR44386, asRNA:CR44416, asRNA:CR44429, asRNA:CR44512, asRNA:CR44841, asRNA:CR44866,
asRNA:CR44892, asRNA:CR44962, asRNA:CR44982, asRNA:CR44989, asRNA:CR44996, asRNA:CR45108, asRNA:CR45121, asRNA:CR45132, asRNA:CR45134, asRNA:CR45135, asRNA:CR45142, asRNA:CR45143, asRNA:CR45163, asRNA:CR45175, asRNA:CR45270, asRNA:CR45281, asRNA:CR45305, asRNA:CR45341, asRNA:CR45350, asRNA:CR45396, asRNA:CR45520, asRNA:CR45611, asRNA:CR45612, asRNA:CR45621, asRNA:CR45663,
asRNA:CR45815, asRNA:CR45874, asRNA:CR45891, asRNA:CR45951, asRNA:CR45970, asRNA:CR46055, asRNA:CR46082, asRNA:CR46104, asRNA:CR46194, asRNA:CR46255, asRNA:CR46263, ast, AstA-R1, AstC-R1, Asx, Atat, Atet, Atg1, Atg13, Atg18a, Atg2, Atg6, Atg8a, atilla, atl,
atos, Atox1, ATP6AP2, ATP7, ATP8A, ATP8B, Atpalpha, ATPsynbeta, ATPsynC, ATPsynD, ATPsynE, ATPsynF, AttA, Atu, Atx2, Atxn7, aus, awd, Awh, axed, Axn, axo, Axs, b, B-H1,
B-H2, B4, B52, bab2, babos, Bacc, ball, BaraC, bark, bbc, Bbd, bbg, bbx, BCAS2, Bcat, BCL7-like, bdg, bdl, bdwf, be, beat-Ia, beat-Ib, beat-Ic, beat-IIa, beat-IIb,
beat-IIIa, beat-IIIb, beat-IIIc, beat-IV, beat-Va, beat-Vb, beat-Vc, beat-VI, beat-VII, ben, bero, Best1, Best2, Bet1, Bet3, beta-Man, betaTub56D, betaTub97EF, bi, bic, BicD, Bicra, Bin1, bin3, bip1,
Blimp-1, blot, blow, blw, bma, bmm, bnb, BNIP3, bnl, boca, bocks, BOD1, boi, bol, BomBc3, BomS3, BomT2, BomT3, bon, Boot, BORCS6, BORCS7, bou, bowl, Br140,
brat, Brca2, Brd7-9, brk, brm, brp, bru2, bru3, Bruce, brv3, brwl, bs, Bsg, BTBD9, btd, Btk, Btnd, btsz, btz, bun, bves, bwa, Bx, by, bys,
c11.1, C15, C1GalTA, C3G, Ca-Ma2d, CaBP1, cact, cad, Cad74A, Cad86C, Cad87A, Cad88C, Cad96Ca, Cad99C, CadN, CadN2, Cadps, CAH1, CAH3, CAH7, CAHbeta, CalpA, Calr, Calx, caly,
Cam, CaMKII, cana, CanB, CanB2, CAP, Caper, Capr, caps, capu, car, CASK, cathD, caup, cav, Cbl, Cbp53E, Cbs, cbt, Ccdc114, Ccdc85, CCT5, CCT7, CD98hc, Cda4,
Cdc16, Cdc37, Cdc42, CdGAPr, cdi, cdm, Cds, ced-6, CenG1A, Cerk, Cftr, CG10005, CG10011, CG10019, CG10026, CG10055, CG10089, CG10098, CG10126, CG10137, CG10164, CG10165, CG10211, CG10283, CG10286,
CG10307, CG10311, CG10321, CG10332, CG10347, CG10348, CG10365, CG10384, CG10405, CG10413, CG10431, CG10433, CG10444, CG10466, CG10508, CG10510, CG10512, CG10527, CG10543, CG10550, CG10570, CG10581, CG10600, CG10631, CG10660,
CG10663, CG10713, CG10731, CG10737, CG1074, CG10802, CG10804, CG10863, CG10934, CG10936, CG10939, CG10949, CG10984, CG11000, CG11030, CG11034, CG1105, CG11050, CG11069, CG11076, CG11085, CG11089, CG11109, CG11147, CG11151,
CG11180, CG11191, CG11241, CG11275, CG11317, CG11357, CG11362, CG11367, CG11400, CG11414, CG11426, CG11438, CG1146, CG11498, CG11529, CG11537, CG11562, CG11594, CG11638, CG11655, CG11658, CG11699, CG11700, CG11714, CG11788,
CG11790, CG11791, CG11825, CG11857, CG11882, CG11883, CG11899, CG11951, CG11961, CG12010, CG12065, CG12071, CG12075, CG12093, CG12112, CG12128, CG12236, CG12237, CG12290, CG12355, CG12395, CG12402, CG12531, CG12541, CG12560,
CG12581, CG12594, CG12605, CG12643, CG12730, CG12744, CG1275, CG12768, CG12769, CG12814, CG12818, CG12828, CG12853, CG12863, CG12895, CG12896, CG12929, CG12935, CG12974, CG1299, CG12991, CG13001, CG13004, CG13014, CG13024,
CG13055, CG13085, CG13101, CG13116, CG13124, CG13148, CG1316, CG13204, CG13220, CG13252, CG13293, CG13334, CG13339, CG13430, CG13484, CG13501, CG13506, CG13516, CG13531, CG1354, CG13551, CG13594, CG1360, CG13630, CG13631,
CG13639, CG13640, CG13654, CG13676, CG13685, CG13698, CG13707, CG13743, CG13784, CG13868, CG13875, CG13893, CG13895, CG13896, CG13907, CG13917, CG13920, CG13921, CG13928, CG13937, CG13955, CG13965, CG13995, CG14024, CG14042,
CG14050, CG14053, CG14085, CG14118, CG14131, CG14132, CG1416, CG14186, CG14207, CG14223, CG14253, CG14259, CG14275, CG14292, CG14401, CG14408, CG1441, CG14411, CG14414, CG14434, CG14439, CG14441, CG14450, CG14478, CG14535,
CG14567, CG14591, CG1463, CG14664, CG14669, CG14710, CG14757, CG14764, CG14767, CG14777, CG14778, CG14795, CG14823, CG14830, CG14853, CG14855, CG14903, CG14965, CG14968, CG14982, CG14989, CG14990, CG14995, CG15019, CG15025,
CG1504, CG15046, CG15082, CG15083, CG15097, CG15098, CG15107, CG15117, CG15160, CG15201, CG15211, CG15236, CG15269, CG15279, CG1532, CG15365, CG15390, CG15431, CG15445, CG15465, CG15514, CG15522, CG15528, CG15544, CG15546,
CG15601, CG15611, CG15628, CG15673, CG15706, CG1571, CG15717, CG15743, CG15747, CG1575, CG15765, CG15771, CG15784, CG15803, CG15822, CG15894, CG1607, CG1628, CG16700, CG16736, CG1677, CG16772, CG16779, CG16798, CG16799,
CG16854, CG16903, CG16956, CG16959, CG16972, CG16985, CG16986, CG17002, CG17027, CG17059, CG17111, CG17121, CG17124, CG17141, CG17270, CG17271, CG17292, CG17321, CG17327, CG17328, CG17364, CG1738, CG17493, CG17544, CG17549,
CG17574, CG17600, CG17625, CG1764, CG17646, CG17652, CG17681, CG17724, CG17734, CG17739, CG17754, CG17778, CG17786, CG17816, CG17834, CG17839, CG17896, CG17928, CG1806, CG1812, CG18135, CG1824, CG18265, CG18507, CG18547,
CG18549, CG18622, CG18766, CG18809, CG1902, CG1907, CG1927, CG1941, CG1965, CG1998, CG2059, CG2082, CG2116, CG2124, CG2145, CG2162, CG2182, CG2201, CG2211, CG2225, CG2246, CG2258, CG2269, CG2310, CG2519,
CG2604, CG2641, CG2691, CG2747, CG2765, CG2767, CG2841, CG2852, CG2865, CG2875, CG2887, CG2889, CG2906, CG2909, CG2921, CG2924, CG2930, CG2991, CG30015, CG30089, CG30099, CG30105, CG30116, CG30122, CG30154,
CG30156, CG30159, CG30183, CG30197, CG3021, CG30283, CG30289, CG30338, CG30345, CG3036, CG3038, CG30394, CG30419, CG30423, CG30440, CG30472, CG30496, CG3097, CG31038, CG3104, CG31041, CG31075, CG31098, CG31102, CG31103,
CG31111, CG31121, CG31122, CG31140, CG31141, CG31145, CG31176, CG31191, CG31200, CG31211, CG31221, CG31223, CG31230, CG31248, CG31287, CG31313, CG31323, CG31326, CG31381, CG31436, CG31445, CG31510, CG31522, CG31523, CG31626,
CG31637, CG31650, CG31673, CG31674, CG3168, CG31688, CG31704, CG31705, CG31710, CG31729, CG31743, CG31759, CG31760, CG31789, CG31808, CG31809, CG31869, CG31871, CG31886, CG31928, CG32017, CG32032, CG32066, CG32085, CG32100,
CG32115, CG32137, CG32161, CG32170, CG32204, CG32206, CG32221, CG32225, CG32243, CG32264, CG32276, CG32280, CG32313, CG32333, CG32369, CG32407, CG32425, CG32428, CG32432, CG32436, CG32473, CG32486, CG32512, CG3257, CG32590,
CG32638, CG32645, CG32647, CG32687, CG32767, CG3277, CG32795, CG32813, CG32814, CG32816, CG3294, CG32944, CG32982, CG3301, CG33090, CG33111, CG33120, CG33143, CG33144, CG33155, CG33169, CG33170, CG33178, CG33229, CG33268,
CG3328, CG33303, CG33453, CG33465, CG33474, CG33523, CG33635, CG33647, CG33658, CG33695, CG33725, CG3376, CG3386, CG33932, CG33939, CG33947, CG33995, CG34015, CG34056, CG34106, CG34126, CG34132, CG34136, CG34140, CG34150,
CG34164, CG34228, CG34253, CG34288, CG34310, CG34347, CG34353, CG34354, CG34357, CG34370, CG34376, CG34384, CG34398, CG34409, CG34417, CG3505, CG3548, CG3609, CG3625, CG3626, CG3638, CG3655, CG3662, CG3700, CG3719,
CG3726, CG3735, CG3744, CG3776, CG3777, CG3788, CG3829, CG3842, CG3860, CG3862, CG3902, CG3909, CG3918, CG3919, CG3961, CG40006, CG4036, CG4042, CG4080, CG4119, CG4133, CG4168, CG4199, CG42238, CG42240,
CG42258, CG42260, CG42268, CG42307, CG42322, CG42327, CG42331, CG42337, CG42340, CG42342, CG42353, CG4238, CG4239, CG42392, CG42394, CG42402, CG42450, CG42488, CG42496, CG42497, CG42502, CG42507, CG42516, CG42524, CG42540,
CG42541, CG42542, CG42564, CG42594, CG42613, CG42637, CG42663, CG4267, CG42671, CG42673, CG42674, CG42700, CG42709, CG42724, CG42741, CG42748, CG42750, CG42784, CG42788, CG42795, CG42806, CG42808, CG42837, CG4286, CG42866,
CG4291, CG4294, CG4297, CG43051, CG43062, CG43078, CG43102, CG43103, CG43110, CG43121, CG43163, CG43219, CG43229, CG43341, CG43347, CG4338, CG43394, CG4360, CG43658, CG43693, CG43707, CG43732, CG43736, CG43737, CG4374,
CG43740, CG43783, CG43795, CG43845, CG43850, CG43861, CG43867, CG43954, CG44000, CG44001, CG44004, CG44006, CG4404, CG44094, CG44153, CG44194, CG44257, CG44286, CG44422, CG4462, CG4467, CG44774, CG44837, CG44838, CG4496,
CG4502, CG45085, CG45087, CG45092, CG45218, CG45428, CG4598, CG46244, CG4629, CG4630, CG46301, CG46306, CG46308, CG46309, CG46310, CG46311, CG46314, CG46315, CG46318, CG46319, CG46320, CG46321, CG46339, CG4666, CG4678,
CG4733, CG4766, CG4768, CG4820, CG4842, CG4860, CG4927, CG4949, CG4970, CG4991, CG4995, CG5001, CG5002, CG5004, CG5065, CG5079, CG5087, CG5116, CG5149, CG5151, CG5167, CG5180, CG5191, CG5214, CG5235,
CG5254, CG5346, CG5348, CG5355, CG5381, CG5439, CG5445, CG5455, CG5535, CG5541, CG5569, CG5577, CG5611, CG5644, CG5646, CG5674, CG5707, CG5746, CG5758, CG5828, CG5835, CG5853, CG5885, CG5888, CG5890,
CG5909, CG5946, CG5953, CG5966, CG5973, CG5989, CG6006, CG6040, CG6044, CG6051, CG6073, CG6094, CG6126, CG6136, CG6154, CG6163, CG6184, CG6225, CG6231, CG6236, CG6282, CG6287, CG6293, CG6310, CG6329,
CG6357, CG6398, CG6421, CG6424, CG6426, CG6429, CG6454, CG6465, CG6470, CG6656, CG6659, CG6685, CG6689, CG6693, CG6700, CG6701, CG6739, CG6765, CG6770, CG6785, CG6805, CG6847, CG6867, CG6908, CG6923,
CG6928, CG6959, CG6961, CG6966, CG6983, CG7016, CG7029, CG7058, CG7120, CG7130, CG7156, CG7213, CG7220, CG7227, CG7231, CG7272, CG7296, CG7322, CG7368, CG7378, CG7381, CG7382, CG7408, CG7430, CG7458,
CG7488, CG7518, CG7530, CG7565, CG7579, CG7582, CG7655, CG7656, CG7675, CG7692, CG7694, CG7737, CG7744, CG7745, CG7772, CG7778, CG7781, CG7879, CG7884, CG7900, CG7920, CG7943, CG7966, CG7974, CG7985,
CG7990, CG7991, CG8001, CG8003, CG8026, CG8034, CG8036, CG8066, CG8086, CG8132, CG8155, CG8173, CG8176, CG8180, CG8187, CG8272, CG8306, CG8312, CG8321, CG8323, CG8399, CG8419, CG8441, CG8531, CG8539,
CG8547, CG8586, CG8641, CG8671, CG8679, CG8738, CG8740, CG8788, CG8814, CG8839, CG8870, CG8892, CG8908, CG8910, CG8929, CG9003, CG9008, CG9010, CG9030, CG9062, CG9084, CG9095, CG9114, CG9119, CG9154,
CG9164, CG9171, CG9175, CG9205, CG9281, CG9328, CG9331, CG9360, CG9372, CG9380, CG9399, CG9406, CG9436, CG9444, CG9451, CG9547, CG9609, CG9628, CG9631, CG9646, CG9649, CG9663, CG9667, CG9674, CG9689,
CG9691, CG9717, CG9733, CG9743, CG9752, CG9760, CG9775, CG9801, CG9806, CG9812, CG9813, CG9815, CG9849, CG9921, CG9932, CG9945, CG9992, chas, chb, Chc, Chchd2, Chd64, CheA56a, CheB38c, CheB42c,
cher, CHES-1-like, Chi, chic, chinmo, chk, CHKov1, CHKov2, chn, Chpf, chrb, Chsy, ChT, Cht2, ci, cib, cic, cindr, Cip4, Cipc, CkIalpha, CkIIbeta, ckn, cl, ClC-a,
ClC-c, Clic, CLIP-190, Clk, Cln7, clu, Cmpk, cmpy, cn, CNBP, cnc, CngA, Cngl, cnn, cno, Cnx14D, comm, comm2, Con, Coop, Coq9, cora, Corin, corn, coro,
Corp, Cortactin, corto, Cow, COX6B, COX7AL2, COX7C, COX8, Cp190, cpa, Cpes, cpo, Cpr, Cpr72Ec, Cpsf160, cpx, CR10102, CR18228, CR33222, CR33294, CR43142, CR43688, CR45391, CR45716, CRAT,
crc, CrebA, CrebB, croc, crol, cry, Csgalnact, Csk, CSN8, CstF64, csw, ct, Ctl2, Ctns, ctp, Ctr1B, ctrip, CtsF, CtsK1, CtsL1, cu, Cul5, cv-2, cwo, CycG,
Cyfip, Cyp1, Cyp12a4, Cyp12b2, Cyp28a5, Cyp305a1, Cyp317a1, Cyp4d2, Cyp4d20, Cyp4d8, Cyp4e1, Cyp4e2, Cyp6a13, Cyp6a16, Cyp6a17, Cyp6a20, Cyp6a23, Cyp6a9, Cyp6v1, Cyp6w1, Cyp9b2, Cyp9c1, Cyp9f3, cype, Cypl,
cyr, Cys, cyst, Cyt-b5, Cyt-b5-r, Cyt-c-p, Cyt-c1, D, D2hgdh, da, DAAM, Daao1, Dab, dac, dachs, Dad, dally, dan, danr, dap, dar1, dati, Daxx, dbr, DCTN2-p50,
Ddc, Ddr, Deaf1, Dek, Delta, Den1, Desat1, Df31, Dfd, Dg, Dgk, dgo, Dh44-R2, Dhdds, Dhit, Dhpr, Diap1, Dic1, Diedel, Dif, dikar, Dip-B, DIP-gamma, DIP-kappa, disco,
disco-r, dl, Dlc90F, dlg1, Dlip3, Dll, dlp, dmt, Dmtn, DnaJ-1, DnaJ-H, dnc, dnr1, Doa, Doc2, Doc3, dock, dom, dop, Dop1R1, DopEcR, dos, Dp1, DPCoAC, Dpit47,
Dpm1, dpp, Dpp10, dpr1, dpr10, dpr11, dpr12, dpr13, dpr15, dpr16, dpr18, dpr19, dpr2, dpr20, dpr4, dpr5, dpr6, dpr9, dpy, Dr, Drak, Drat, dre4, Dredd, Dref,
Drep1, Drep2, Drep3, Drgx, drk, drl, Drl-2, drm, drn, Dro, Droj2, Dronc, drongo, drpr, Drsl6, ds, Dscam1, Dscam2, Dscam3, Dscam4, dsd, Dso1, Dsp1, dsx, DUBAI,
Duox, dup, dve, dx, Dyb, Dyrk2, Dyrk3, Dyro, Dys, Dysb, dysf, DZIP1, E(bx), E(Pc), e(r), E(spl)m2-BFM, E(spl)m3-HLH, E(spl)mbeta-HLH, E23, E2f1, E5, ea, Eaat1, Eaat2, Eaf,
eag, eas, east, Eb1, ebd1, ebd2, ebi, EbpIII, ec, Echs1, eco, EcR, ed, edl, EDTP, eEF1alpha1, eEF1gamma, eEF2, eEF5, Efa6, eff, Efr, eg, Egfr, Eglp1,
egr, Eh, Ehbp1, eIF1, eIF3a, eIF3b, eIF3e, eIF3m, eIF4E1, eIF4G2, eIF4H1, Eip63E, Eip63F-1, Eip74EF, Eip75B, Eip78C, Eip93F, elav, elB, Elk, elm, Elovl7, Elp1, Elp2, Elp6,
emb, emc, EMC1, EMC5, EMC7, emp, ems, en, ena, enc, EndoA, EndoGI, Eno, Epac, eRF1, eRF3, ergic53, erm, Ero1L, ERp60, ERR, esn, Esp, Esyt2, Ets21C,
Ets98B, Evi5, ex, exex, Exn, Exo84, eya, eyg, Faa, fabp, fal, FAM21, fand, Fas1, Fas2, Fas3, FASN1, Fatp1, Fatp3, fax, FBgn0001981, FBgn0003328, FBgn0004364, FBgn0014002, FBgn0015393,
FBgn0019643, FBgn0021818, FBgn0025683, FBgn0026370, FBgn0027341, FBgn0027885, FBgn0029082, FBgn0033075, FBgn0033356, FBgn0033465, FBgn0033981, FBgn0035416, FBgn0036125, FBgn0036998, FBgn0037636, FBgn0038341, FBgn0038421, FBgn0050456, FBgn0050497, FBgn0052226, FBgn0053199, FBgn0082953, FBgn0086080, FBgn0259247, FBgn0259700,
FBgn0259822, FBgn0259979, FBgn0260441, FBgn0261014, FBgn0261353, FBgn0261381, FBgn0263039, FBgn0263131, FBgn0264751, FBgn0265180, FBgn0265182, FBgn0265191, FBgn0265434, FBgn0266421, FBgn0266526, FBgn0267912, FBgn0284250, FBgn0285962, fbp, Fbxl7, fd96Cb, fdl, Fem-1, fend, FER,
Fer1HCH, Fer2LCH, Fer3, Fhos, Fibp, Fic, fid, Fife, Fili, Fim, fipi, Fit1, fj, Fkbp12, Fkbp14, Fkbp39, fl(2)d, flap, flfl, fliI, Flo1, Flo2, flw, Fmr1, fne,
fng, fog, foi, fok, for, form3, FoxK, foxo, Fpgs1, Fpps, fra, fray, fred, frj, Frl, Frq1, fru, fry, Fs, fs(1)h, ft, ftz-f1, fu, Fuca, FucT6,
FucTA, Fur1, fus, fw, fwd, fy, fz, fz2, fz3, fzr, g, G9a, GABA-B-R1, Gad1, Gadd45, Gale, galectin, Galphai, Galphao, Galt, gammaTub23C, Gapdh2, Gasp, Gbeta13F, Gbp1,
Gbp2, Gbs-70E, Gbs-76A, GC, gce, Gclc, Gclm, Gdap2, Gdh, GEFmeso, geko, Gel, gem, Gfat2, Gfrl, Gga, Ggamma30A, Ggt-1, GILT1, Gip, gish, Git, GLaz, GlcAT-S, GlcT
